Gene set: CHLOROQUINE
Species: Homo sapiens
Database: Harmonizome dataset DGIdb Drug Targets 2026
Description: An aminoquinoline that is quinoline which is substituted at position 4 by a [5-(diethylamino)pentan-2-yl]amino group at at position 7 by chlorine. It is used for the treatment of malaria, hepatic amoebiasis, lupus erythematosus, light-sensitive skin eruptions, and rheumatoid arthritis. (Chemical Entities of Biological Interest Ontology, CHEBI_3638)
Link: https://dgidb.org/results?searchType=drug&searchTerms=CHLOROQUINE
Set type: drug
Association: protein-drug associations by data aggregation and curation
Measurement: association by data aggregation

Genes (16):
- TAS2R3 (taste 2 receptor member 3)
- ACKR1 (atypical chemokine receptor 1 (Duffy blood group))
- MRGPRX1 (MAS related GPR family member X1)
- ASS1 (argininosuccinate synthase 1)
- TLR7 (toll like receptor 7)
- SLCO2B1 (solute carrier organic anion transporter family member 2B1)
- TLR9 (toll like receptor 9)
- NRAS (NRAS proto-oncogene, GTPase)
- G6PD (glucose-6-phosphate dehydrogenase)
- BRAF (B-Raf proto-oncogene, serine/threonine kinase)
- CYP2C9 (cytochrome P450 family 2 subfamily C member 9)
- CYP2C19 (cytochrome P450 family 2 subfamily C member 19)
- CYP1A2 (cytochrome P450 family 1 subfamily A member 2)
- CYP2D6 (cytochrome P450 family 2 subfamily D member 6 (gene/pseudogene))
- CYP3A4 (cytochrome P450 family 3 subfamily A member 4)
- EHMT2 (euchromatic histone lysine methyltransferase 2)
